infantile liver failure syndrome 1
Homo sapiens, Rat Genome Database disease ontology annotations

An infantile liver failure syndrome that has material basis in homozygous mutation in the LARS gene (LARS1) on chromosome 5q32.

Identifier: DOID:0080717
Synonyms: acute infantile liver failure-multisystemic involvement syndrome; ILFS1; LARS1-RELATED CONDITION
Parent terms: is a autosomal recessive disease; is a infantile liver failure syndrome
Evidence codes: IAGP association of genotype and phenotype

Genes annotated directly (1):
- LARS1 (leucyl-tRNA synthetase 1): IAGP from ClinVar; IAGP from OMIM; IAGP from ClinVar PMID:16199547; 4 more
